microRNA set: GABA receptor complex (GO:1902710)
Species: Mus musculus
Database: miEAA, GO Annotations indirect mature

microRNAs (26):
- mmu-miR-297c-5p
- mmu-miR-758-3p
- mmu-miR-706
- mmu-miR-425-5p
- mmu-miR-96-5p
- mmu-miR-3103-3p
- mmu-miR-30e-5p
- mmu-let-7b-5p
- mmu-miR-181a-5p
- mmu-miR-297a-5p
- mmu-miR-324-3p
- mmu-miR-15a-5p
- mmu-miR-5101
- mmu-miR-7b-5p
- mmu-miR-539-5p
- mmu-miR-301b-3p
- mmu-miR-129-5p
- mmu-miR-182-5p
- mmu-miR-686
- mmu-miR-136-5p
- mmu-miR-149-5p
- mmu-miR-9-5p
- mmu-miR-297b-5p
- mmu-miR-5112
- mmu-miR-24-3p
- mmu-miR-17-5p
